# 5'-N-Ethylcarboxamidoadenosine CTD 00007322

Organism: Homo sapiens
Source: Enrichr library DSigDB
Set type: genes related to a drug: targets, kinase assay hits, perturbation signatures and literature links
Resource: http://tanlab.ucdenver.edu/DSigDB/DSigDBv1.0/

Genes (17):
- AVPR1B (arginine vasopressin receptor 1B)
- CCL2 (C-C motif chemokine ligand 2)
- CXCL8 (C-X-C motif chemokine ligand 8)
- GRK2 (G protein-coupled receptor kinase 2)
- IL13 (interleukin 13)
- KCNJ1 (potassium inwardly rectifying channel subfamily J member 1)
- MAPK1 (mitogen-activated protein kinase 1)
- MRGPRX1 (MAS related GPR family member X1)
- NPY1R (neuropeptide Y receptor Y1)
- NPY2R (neuropeptide Y receptor Y2)
- RGS4 (regulator of G protein signaling 4)
- RXFP1 (relaxin family peptide receptor 1)
- RXFP2 (relaxin family peptide receptor 2)
- SLC5A7 (solute carrier family 5 member 7)
- TNF (tumor necrosis factor)
- TRHR (thyrotropin releasing hormone receptor)
- TSHR (thyroid stimulating hormone receptor)
